Organism: Gallus gallus
Source: Gene Ontology annotations
Aspect: biological process
Evidence codes: IEA electronic annotation

Genes annotated directly (3):
- OVOL3 (ovo like zinc finger 3): involved in, IEA
- SRSF6 (serine and arginine rich splicing factor 6): involved in, IEA
- PRKD1 (protein kinase D1): involved in, IEA

Further genes annotated to more specific terms (11):
- CASK (calcium/calmodulin dependent serine protein kinase)
- EXTL3 (exostosin like glycosyltransferase 3)
- FGF10 (fibroblast growth factor 10)
- FGFR2 (fibroblast growth factor receptor 2)
- KLF9 (Kruppel like factor 9)
- MED1 (mediator complex subunit 1)
- NOTCH2 (notch 2)
- PTPRK (protein tyrosine phosphatase, receptor type K)
- STXBP4 (syntaxin binding protein 4)
- VDR (vitamin D (1,25- dihydroxyvitamin D3) receptor)
- YAP1 (Yes associated protein 1)

GO term: regulation of keratinocyte proliferation
Any process that modulates the rate, frequency or extent of keratinocyte proliferation. Keratinocyte proliferation is the multiplication or reproduction of keratinocytes, resulting in the expansion of a cell population.
Identifier: GO:0010837
Parent terms: is a regulation of epithelial cell proliferation
Regulates: regulates keratinocyte proliferation
Child terms with annotated genes: positive regulation of keratinocyte proliferation (5); negative regulation of keratinocyte proliferation (6)
